negative regulation of androgen receptor signaling pathway
Homo sapiens, Gene Ontology annotations

Any process that decreases the rate, frequency, or extent of the androgen receptor signaling pathway.

Identifier: GO:0060766
Synonyms: negative regulation of androgen receptor signalling pathway
Parent terms: is a negative regulation of intracellular steroid hormone receptor signaling pathway; is a regulation of androgen receptor signaling pathway
Regulates: negatively regulates androgen receptor signaling pathway
Aspect: biological process
Evidence codes: IDA direct assay; IEA electronic annotation; IMP mutant phenotype; ISS sequence or structural similarity

Genes annotated directly (16):
- ZBTB7A (zinc finger and BTB domain containing 7A): involved in, IMP PMID:20812024
- FOXP1 (forkhead box P1): involved in, IDA PMID:18640093
- TCF7L2 (transcription factor 7 like 2): involved in, IDA PMID:12799378
- PHB1 (prohibitin 1): involved in, IDA PMID:16964284; IMP PMID:18487222
- DAB2 (DAB adaptor protein 2): involved in, IMP PMID:16267015
- FOXH1 (forkhead box H1): involved in, IDA PMID:16120611
- SMARCA4 (SWI/SNF related BAF chromatin remodeling complex subunit ATPase 4): involved in, IMP PMID:18487222
- SIRT1 (sirtuin 1): involved in, IMP PMID:17505061
- HEYL (hes related family bHLH transcription factor with YRPW motif like): involved in, IDA PMID:21454491
- PIAS2 (protein inhibitor of activated STAT 2): involved in, IDA PMID:11477070
- TCF21 (transcription factor 21): involved in, ISS; IEA
- SFRP1 (secreted frizzled related protein 1): involved in, IDA PMID:19277043
- HDAC1 (histone deacetylase 1): involved in, IDA PMID:15919722
- NCOR2 (nuclear receptor corepressor 2): involved in, IMP PMID:20812024; IEA
- NCOR1 (nuclear receptor corepressor 1): involved in, IMP PMID:20812024; IEA
- NODAL (nodal growth differentiation factor): involved in, IDA PMID:21656830
